Organism: Saccharomyces cerevisiae S288C
Source: Gene Ontology annotations
Aspect: biological process
Evidence codes: EXP inferred from experiment

Genes annotated directly (1):
- FDC1 (putative phenylacrylic acid decarboxylase FDC1): involved in, EXP PMID:30625138

GO term: ferulate catabolic process
The chemical reactions and pathways resulting in the breakdown of ferulate.
Identifier: GO:1901067
Synonyms: ferulate breakdown; ferulate catabolism; ferulate degradation
Parent terms: is a phenol-containing compound catabolic process; is a ferulate metabolic process; is a monocarboxylic acid catabolic process; is a olefinic compound catabolic process; is a ether catabolic process
